Tetany
Homo sapiens, Enrichr library DisGeNET

Set type: genes associated with a disease
Resource: https://www.disgenet.org

Genes (21):
- ARVCF (ARVCF delta catenin family member)
- CASR (calcium sensing receptor)
- CLDN16 (claudin 16)
- CNNM2 (cyclin and CBS domain divalent metal cation transport mediator 2)
- COMT (catechol-O-methyltransferase)
- GCM2 (GCM transcription factor 2)
- GNAS (GNAS complex locus)
- GP1BB (glycoprotein Ib platelet subunit beta)
- HIRA (histone cell cycle regulator)
- JMJD1C (jumonji domain containing 1C)
- KCNJ1 (potassium inwardly rectifying channel subfamily J member 1)
- PTH (parathyroid hormone)
- RREB1 (ras responsive element binding protein 1)
- SEC24C (SEC24 homolog C, COPII component)
- SLC12A1 (solute carrier family 12 member 1)
- SLC12A3 (solute carrier family 12 member 3)
- TBCE (tubulin folding cofactor E)
- TBX1 (T-box transcription factor 1)
- TCIRG1 (T cell immune regulator 1, ATPase H+ transporting V0 subunit a3)
- TRPM6 (transient receptor potential cation channel subfamily M member 6)
- UFD1 (ubiquitin recognition factor in ER associated degradation 1)
